Organism: Danio rerio
Source: ZFIN single-gene phenotypes, by affected structure or process
Aspect: biological process

Genes whose perturbation gives this phenotype (24):
- bmp2b (bone morphogenetic protein 2b): (quality) bmp2b<ta72a/ta72a> (TU) ZDB-PUB-060503-2; (disrupted) bmp2b<ta72a/ta72a> (TU) ZDB-PUB-970210-7; (quality) bmp2b<tc300a/tc300a> (TU) ZDB-PUB-060503-2
- bmp7a (bone morphogenetic protein 7a): (disrupted) bmp7a<ty68a/ty68a> ZDB-PUB-970210-7; (quality) bmp7a<ty68a/ty68a> ZDB-PUB-060503-2
- cdh2 (cadherin 2, type 1, N-cadherin (neuronal)): (quality) cdh2<tb8/tb8> ZDB-PUB-060503-2
- cdkn1a (cyclin dependent kinase inhibitor 1A): (disrupted) AB + MO1-cdkn1a ZDB-PUB-090330-4
- cdt1 (chromatin licensing and DNA replication factor 1): (disrupted) AB + MO2-cdt1 ZDB-PUB-090330-4
- chrd (chordin): (quality) chrd<tm84/tm84> ZDB-PUB-060503-2; (quality) chrd<tt250/tt250> ZDB-PUB-060503-2
- dharma (dharma): (quality) dharma<m168/m168> (AB) ZDB-PUB-060503-2
- dhx16 (DEAH-box helicase 16): (quality) dhx16<t792> ZDB-PUB-060503-2
- gmnn (geminin DNA replication inhibitor): (disrupted) AB + MO2-gmnn ZDB-PUB-090330-4
- kwa: (quality) kwa<t1843> ZDB-PUB-060503-2
- mapkapk2a (MAPK activated protein kinase 2a): (quality) mapkapk2a<p58cd> (AB/TU) ZDB-PUB-060503-2
- mcm5 (minichromosome maintenance complex component 5): (disrupted) AB + MO1-mcm5 ZDB-PUB-090330-4
- sow: (quality) sow<p3er> (AB/TU) ZDB-PUB-060503-2
- tbx16 (T-box transcription factor 16): (quality) tbx16<tq5/tq5> ZDB-PUB-060503-2; (quality) tbx16<tm41/tm41> ZDB-PUB-060503-2
- tdgf1 (teratocarcinoma-derived growth factor 1): (quality) tdgf1<tz257/tz257> ZDB-PUB-060503-2
- tll1 (tolloid-like 1): (quality) tll1<ty130a/ty130a> (TU) ZDB-PUB-060503-2; (disrupted) tll1<tc263a/tc263a> (TU) ZDB-PUB-970210-7; (quality) tll1<tv9b/tv9b> (TU) ZDB-PUB-060503-2; 5 more
- unm_tc318e: (quality) unm_tc318e<tc318e> ZDB-PUB-060503-2
- unm_ti216c: (quality) unm_ti216c<ti216c> ZDB-PUB-060503-2
- unm_ti216d: (quality) unm_ti216d<ti216d> ZDB-PUB-060503-2
- unm_tk215b: (quality) unm_tk215b<tk215b> ZDB-PUB-060503-2
- unm_ty236b: (quality) unm_ty236b<ty236b> ZDB-PUB-060503-2
- unm_ty40: (quality) unm_ty40<ty40> ZDB-PUB-060503-2
- vangl2 (VANGL planar cell polarity protein 2): (quality) vangl2<m144> (AB) ZDB-PUB-060503-2; (quality) vangl2<m778> (AB) ZDB-PUB-060503-2; (quality) vangl2<m747/m747> (AB) ZDB-PUB-060503-2
- wee1 (WEE1 G2 checkpoint kinase): (quality) wee1<hi2479Tg> ZDB-PUB-060503-2

Further genes annotated to more specific terms (64):
ltb4r, cfl1, prmt7, ybx1, alkbh4, lta4h, sdc3, rhov, dsc2l, fdx1, satb2, git2a, cd248b, cyp11a1.1, map2k4b, cdk5rap3, porcn, sdc4, tut7, cthrc1a, ptenb, nanog, cdh11, cdh1, ctnna1,
clip1a, dhfr, marcksb, slc39a10, atrn, casp3a, rab5ab, ptger4a, ptgs1, hs2st1a, ap2a1, npc1, eomesa, cldne, cacnb4a, diaph2, irf6, epcam, yy1a, pcdh18a, flot2a, dsg2.1, cacnb4b, aplnra, mxtx2,
tnika, sdcbp2, sec14l8, arhgef7b, pou5f3, vol, sdc2, chuk, apoa2, tbp, tnfsf18, pfn1, megf8, ptges

Phenotype: gastrulation with mouth forming second
A gastrulation process in which the initial invagination becomes the anus and the mouth forms second.
Identifier: GO:0001702
Synonyms: deuterostomic gastrulation
Parent terms: is a gastrulation
Child terms with annotated genes: invagination involved in gastrulation with mouth forming second (1); involution involved in gastrulation with mouth forming second (2); epiboly involved in gastrulation with mouth forming second (66)
